Organism: Homo sapiens
Source: Harmonizome dataset Pathway Commons Protein-Protein Interactions
Set type: interacting protein
Association: protein-protein associations from low-throughput or high-throughput protein-protein interaction data
Measurement: association by data aggregation

Genes (246):
AARS2, AASS, ABCB7, ACAD9, ACADVL, ACOT9, AFG3L2, AGK, AIFM1, ALDH18A1, ALDH1B1, ALDH1L2, ALDH2, AP2M1, ATAD3A, ATAD3B, ATP5F1A, ATP5F1B, ATP5F1C, ATP5MG, ATP5PB, ATP5PD, C1QBP, CAND1, CD55,
CHCHD1, CLPX, COQ8A, COX4I1, CPT2, CSNK2A1, CUL3, CYC1, DAP3, DBT, DDX24, DDX28, DHX30, DLD, DNAJA3, ECH1, ECI1, EIF2B1, ERAL1, ERLIN2, ETFA, EXOSC6, FARS2, FASTKD1, FASTKD2,
FLAD1, GADD45GIP1, GLDC, GLUD1, GRPEL1, GRSF1, GTPBP10, HADHA, HARS2, HDHD5, HK1, HNF4A, HNRNPDL, HNRNPR, HSD17B10, HSPA1B, HSPA8, HSPA9, HSPD1, IGF2BP2, ILF3, IMMT, ISCA1, KARS1, KRTAP4-12,
LETM1, LONP1, LRPPRC, MALSU1, MCAT, MCCC2, MCU, ME2, METTL17, MMAB, MMUT, MOV10, MRM1, MRM3, MRPL1, MRPL10, MRPL11, MRPL12, MRPL13, MRPL14, MRPL15, MRPL16, MRPL17, MRPL18, MRPL19,
MRPL2, MRPL20, MRPL21, MRPL22, MRPL23, MRPL24, MRPL27, MRPL28, MRPL3, MRPL32, MRPL37, MRPL38, MRPL39, MRPL40, MRPL41, MRPL43, MRPL44, MRPL45, MRPL46, MRPL47, MRPL48, MRPL49, MRPL50, MRPL51, MRPL54,
MRPL55, MRPL58, MRPL9, MRPS10, MRPS11, MRPS14, MRPS15, MRPS16, MRPS17, MRPS18A, MRPS18B, MRPS2, MRPS21, MRPS22, MRPS23, MRPS24, MRPS25, MRPS26, MRPS27, MRPS28, MRPS30, MRPS31, MRPS34, MRPS35, MRPS5,
MRPS6, MRPS7, MRPS9, MRRF, MTG1, MTIF2, MTPAP, MTRES1, NDUFA13, NDUFA9, NDUFAF3, NDUFS1, NDUFS2, NDUFS3, NDUFS8, NDUFV1, NGRN, NIPSNAP1, NME4, NOA1, NSUN4, OAT, OXA1L, PARS2, PCCB,
PDK3, PGAM5, PHB1, PHB2, PMPCA, PMPCB, PNPT1, POLDIP2, POLRMT, PRDX4, PRDX5, PRORP, PTCD1, PTCD3, PUS1, PUSL1, PYCR2, RARS2, RBFA, RCC1L, RPS18, RPUSD3, RPUSD4, SARS2, SDHA,
SFXN1, SHMT2, SLC25A1, SLC25A10, SLC25A11, SLC25A12, SLC25A13, SLC25A18, SLC25A3, SLC25A4, SLC25A5, SLC25A6, SLIRP, SOX2, SSBP1, STOML2, SUCLA2, SUCLG1, SUCLG2, SUMO3, SUPV3L1, TARS2, TEFM, TFAM, TFB1M,
TFB2M, THNSL1, TIMM21, TMLHE, TOP1, TRAP1, TRMT10C, TRUB2, TSFM, TUFM, TWNK, UBC, UQCRC1, UQCRC2, UQCRFS1, VARS2, VDAC1, VDAC3, XRN2, YARS2, YME1L1

Gene list: MRPL4
mitochondrial ribosomal protein L4. Mammalian mitochondrial ribosomal proteins are encoded by nuclear genes and help in protein synthesis within the mitochondrion. Mitochondrial ribosomes (mitoribosomes) consist of a small 28S subunit and a large 39S subunit. They have an estimated 75% protein to rRNA composition compared to prokaryotic ribosomes, where this ratio is reversed. Another difference between mammalian mitoribosomes and prokaryotic ribosomes is that the latter contain a 5S rRNA. Among different species, the proteins comprising the mitoribosome differ greatly in sequence, and sometimes in biochemical properties, which prevents easy recognition by sequence homology. This gene encodes a 39S subunit protein. Sequence analysis identified alternatively spliced variants that encode different protein isoforms. [provided by RefSeq, Jul 2008] (NCBI Entrez Gene Database, 51073)
Link: http://www.ncbi.nlm.nih.gov/gene/51073
